# CHD7 (chromodomain helicase DNA binding protein 7) (part 3 of 6)

Organism: Homo sapiens
Source: GTRD 20.06
Method: at least one ChIP-seq meta-cluster of the factor in the promoter, -1000 to +100 bp from the transcription start site

Bound genes, continued:
GSR, SECISBP2L, GFRA1, IL13RA1, NPTN, EXD2, PRMT7, CELF1, NME9, SLTM, EOLA1-DT, AVL9, JARID2-AS1, ENSG00000235420, IFNAR1, RNU7-195P, EHD1, LOC100506235, MCPH1-DT, HGSNAT, MRPS22, CYP2B6, ANKRD20A8P, NUMBL, ARHGDIG,
AP000317.1, LINC02815, AK5, ENSG00000243243, S100A5, AC004217.1, ADAMTS17, ENSG00000187762, MPPE1P2, FGR, ELMOD2, TMEM151B, AC090409.1, MSH5, CSRP1-AS1, ENSG00000229407, AC016737.2, ENSG00000228036, NTRK2, TSN, CRMP1, UGT2B7, AC007405.3, ENSG00000275387, SNX9,
AFG2B, UNC119B, CHRM1, NUDT6, SCFD2, CRHBP, APTX, LINC01307, LOC105369147, ALK, HSP90AA1, ZNF593, GPER1, DPEP1, ZNF711, OPRL1, ENSG00000282413, ENSG00000255730, STX17, SF3A2, VWF, ZNF451, EMCN, RRM1, LINC01271,
LGALS8-AS1, STIL, NPEPPS, ENSG00000201583, TRPC4AP, MIR377, NYAP2, PTGES3L-AARSD1, ANKRD53, VPS26BP1, CFD, MTHFR, ENSG00000220347, CERS2, PSME2P3, ENSG00000250529, CCNL1, TGM6, SNORD59A, TBC1D1, MIR1284, ENSG00000279237, STARD4, ENSG00000188002, LRFN2,
SLC7A11, RAD51B, ENSG00000276074, MCCC2, ENSG00000278683, LINC01359, DNAH12, SAR1B, COX16, INA, LINC00607, RBMXL1, WRNIP1, ZNF510, TTC3, ENSG00000273596, ENSG00000232455, CRIP3, ZNF425, ENSG00000274584, CDH20, FERRY3, AP001178.1, PRH1-PRR4, NCOA2,
ELF3, MDM2, CALHM4, TCERG1L, RNU7-25P, MXD3, LOC124907725, KLHL25, GNAO1, PEX3, FUBP1, NFAT5, ENSG00000230647, FEM1C, ENSG00000234193, CEP41, MYH13, TMEM161B-DT, ENSG00000273908, SMPDL3B, ENSG00000251445, SLC43A2, ENSG00000274934, RNU1-80P, MYT1,
ARHGAP28, AL139280.1, ENHO, MKLN1-AS, RASGEF1A, MIR513B, DR1, EPB41L3, TBX2, PLPPR2, TSFM, BRCA2, CPA4, CHST6, AC133550.3, C15orf40, ETNK2, POLR2B, PLCXD1, SSPN, HAGHL, NRROS, AC040174.2, ENSG00000244255, FOXL1,
RIPPLY3, AC009088.1, RN7SL600P, EIF4EBP1, PCDH18, KIRREL3-AS3, TERF1, TBR1, RFX4, RAB28, DENND6A-DT, KDELR1, GGPS1, USP2, KLHL3, EMC6, RASSF4, AL158211.4, TPM2, CLDN10-AS1, DCUN1D3, GPCPD1, ATP23, SUPT20H, OR10G9,
RNU6-823P, PRDM16-DT, ENSG00000253778, MC4R, AP001363.2, ENSG00000227036, MEF2A, CLPX, RGS20, LOC105369908, SETDB2, HOMER2, ATP8B4, ARHGAP42-AS1, MAP3K4, MEGF8, MAP4K3-DT, IGKV1D-42, ENSG00000232504, RPS6KA4, NAA60, RNY1P1, NCOA7, KLHL4, ARMC6,
AL606970.1, TESPA1, CSMD1, TYSND1, HEBP2, HOOK2, NPAS2, BHLHE41, HILPDA, AP001172.2, AC093249.2, ENSG00000224616, NR3C2, TRIM11, VPS26B, NXT1, ENSG00000258446, TMPRSS3, TRIM39, CFAP68, PROM1, IGSF3, XYLT1, ZMYND8, SERPINB6,
NUP50-DT, SDS, TMED10, PHTF2, RUVBL1, B3GALT4, ENSG00000259621, ENSG00000256742, AC010680.1, TRAF3IP2, Z96074.1, ENSG00000279407, BLTP3B-DT, SUGT1-DT, SRSF10, LINC01551, KCNJ2, ENSG00000230546, DHRS9, NLRP10, ARL14EPL, CLDN6, PTCD1, STAU2-AS1, ENSG00000233243,
PRR4, UBFD1, PGAP4, RASGRP3, SPCS3, ADAMTSL2, VWA5A, FBXO27, MFAP3, COL9A2, AC003991.1, PCSK6, RNASE1, MINCR, AP001172.1, FER, AC022447.6, MOGAT3, NRP1, ENSG00000064489, ACVR1C, LAMA2, TAGLN3, TNNT1, NELL1,
TSPAN18, AC008676.1, TLK2, ANKRD13D, SYNE4, SLC16A8, EID2B, LINC01703, WDHD1, ASF1B, ZSCAN23, LOC403312, BCAS2, POLDIP3, MIR1302-3, RPS15, AL353811.1, IL6R, CUL3, ENSG00000283366, DNAJB14, ENSG00000228667, ENSG00000260608, ENSG00000228404, MIR3190,
ACVR2A, EPHB6, AC003988.1, ENSG00000271949, TAF10, ENSG00000243024, ARMC8, ZNF367, UTP14A, MANF, GSG1L, ERICH6B, CXCR4, DCPH1, RNA5SP390, LINC02043, DPH7, AC117394.2, AP000959.1, TRBV13, NPTX2, ENSG00000225507, SKP2, TSPAN12, MFSD8,
COL13A1, CCDC3, GAP43, SPECC1L-ADORA2A, MZT2A, MAP1S, HNRNPUL2-BSCL2, HSPB8, BRI3, CH25H, STXBP3, ENSG00000251291, REPIN1, UROD, ATF4, BLCAP, FEV, RNU6-777P, TIAM1, FAM89B, SIRT2, KIF20B, DARS2, ACSL6-AS1, MAML3,
SEMA6B, CYB5B, RPS2P32, LINC01973, CAVIN3, ANK2, AGAP2-AS1, ETNK1-DT, DBN1, ZNF443, COMMD8, ZNF804B, ZSWIM6, CR1, SEC61A1, S100B, KCNJ1, SACK1E, AC008641.1, ENSG00000229989, RPL36P10, MTCO1P11, GCAT, ZNF513, ACTL6B,
UBA7, POU3F1, TIE1, LINC00910, NAV1, SLC25A30, CLN5, RNU6-628P, GAPT, RXFP1, CALD1, SGMS2, MED25, AP3S1, RIIAD1, KCNJ16, ANXA2, ENSG00000206828, NPHS1, PHTF1, DNPEP, AKAP7, KLHL11, SIPA1L1, AC009163.7,
MKRN3, B3GALT5, SOCS4, PEX5L, ENSG00000281010, MAGI2-AS3, LAMTOR5-AS1, GDE1, ENSG00000229249, USP54, ENSG00000258671, PARP14, TMEM143, BTNL12P, PDLIM5, PSD2-AS1, ENSG00000279320, ENSG00000240006, PAM, UBR4, ESR1, KLHL36, MEIS2, NENFP1, ODAPH,
AL162595.2, GSN, ISG20, VCL, OIP5, HSD17B12, AL445471.2, ENSG00000280211, TMEM8B, ENSG00000203363, RN7SKP152, F8, SLC24A4, AC116312.1, PLSCR2, MYO5B, TLX1NB, DOK1, RWDD1, ANXA2R, ENSG00000225762, ENSG00000238279, AL121578.3, AL359555.1, SLCO2A1,
WEE2-AS1, ENSG00000237234, KLHL14, SALRNA3, RNF103, TMED7, TCTN1, LOC101929106, SLC34A2, DNMT3L, ZNF618, PABPC1L, MKX, ATP2A3, B3GAT3, GDF6, GSTO1, CMAHP, HTR1B, PGM5P2, TMEM117, ENSG00000230555, TMEM161B, RNASE4, TMEM88,
TOMM34, SLC35H1, AC009831.1, SF3B6, PEX13, RIPOR1, LOC105375610, HDHD5, GABRA6, IGSF9, MRPL57, ZNF146, GSE1, ENSG00000276609, TSGA10, SHROOM1, LRP2, PPWD1, RBM6, DNAI1, ELOVL7, AC019257.2, DISC1, ENSG00000228044, UTRN,
AC009292.2, OTP, GRPEL2, ENSG00000258773, PIM1, TRAJ31, LINC02538, CNIH2, ATXN10, PNPLA5, PLAC9, HYPK, ST8SIA5-DT, LINC02284, ORC5, CIROZ, SH3BGRL2, CCDC92B, CD22, NBPF11, SLC18A1, RALA, ENSG00000263293, TPI1P2, ENSG00000196826,
ADH1B, KDM4C, DLD, CHST2, LOC124903750, ENSG00000215464, MIR193B, PALM2, ENSG00000251066, PHAX, AL591926.5, SLC22A31, AC010326.3, AL358933.1, SLITRK1, ENSG00000224295, SPC25, LINC00698, AC007513.1, SIPA1L2, ACTG1P19, LINC01910, INHBA, AARSD1, CCDC18,
AC233992.3, PDZPH1P, CREB3L4, CRABP1, PLPPR1, ASS1, ANLN, DSCAM, FAM131B, LOC101928093, PNRC1-DT, NFATC1, SLC44A1, ATP8B4-AS1, AL035425.3, TNRC6B, LINC01091, JKAMP, CCNDBP1, ABL2, ZBTB11-AS1, LINC01861, NIPAL3, ECE1, ENSG00000230294,
ENSG00000258197, NDC1, ENSG00000213172, ADGRA1, TMEM45B, AC008406.3, DDX10, PER2, ENSG00000231856, LOXL3, CDK13, ENSG00000226604, EIF4A2, LDB2, RNU7-27P, MIR4705, ANXA9, LPP, SERPINB1, PIK3CD-AS2, MIR4770, HELT, AC093916.1, AC068675.1, CCDC198,
LIMCH1, TJP1, MAL2, DNAJC16, ENSG00000279429, OR51C4P, PTGER2, PPFIA3, CDK10, ARRDC3, CLDN7, ING3, IQGAP2, ENSG00000249743, ERICH6, ARRB1, ZNF668, PSME4, AL138762.1, AC078802.1, POLG, PDCD6, EMP1, ENSG00000237892, HK3,
CHTOP, AC024451.4, LINC02241, CFAP61, DOK5, NIP7, RTTN, CDH22, MAP3K15, BCAM, LNPEP, HDAC5, EIF4E, ITGB3BP, CD63-AS1, LMNA, DUSP6, AMER2, FAM218A, CFDP1, RACK1, LOC100130587, MECR, ENSG00000279602, CDC25A,
CDIPT, WSB1, TNFAIP8, LINC02461, MOCS1, ENSG00000272888, PHACTR3, PTMS, REEP2, PTDSS2, FLJ12825, ENSG00000206120, ZFP36L1, ZYX, DNMT3B, AL606537.1, IFNGR1, H2AC15, MIOS, ST3GAL3, ENSG00000260101, LOC105375875, POFUT1, C1orf54, INHBE,
ZNF106, SCRIB, COMMD5, ENSG00000224988, NPEPPSP1, KAT6A, ENSG00000229595, SNHG33, ITGAV, SDAD1P1, HOXB2, CCDC51, ANXA3, ENSG00000249876, ENSG00000251461, STMN3, FGF12, SYNGR4, RFTN1, TAPBP, KCNG1, SCT, AL110292.1, PLCB2, LOC101929566,
SERPINB7, SYT7, CARMIL2, SUSD4, AK4, TFAM, TRPC7, ARHGEF7-AS2, ZNF18, FGF19, GABRA1, MYCN, DCUN1D4, ERRFI1, LINC00635, ENSG00000203441, ESPN, FAM89A, NDUFS5, PIPOX, TUBA3FP, HEPACAM, OBSL1, TLE1, DLX5,
C6orf62, ENSG00000269961, TMEM154, AC254633.1, ENSG00000275905, COL11A1, ELAVL3, OTULINL, LINC03014, FGFR3P6, ENSG00000281325, SLC8A1, AC010271.2, ENSG00000264630, MAD2L2, ZNF823, PRDM10, KCNK3, PSMC2, CCDC60, NCEH1, CPNE7, CGN, BCYRN1, MIPEPP3,
TUBA4A, HEATR5A-DT, POMGNT1, NFATC4, APOBEC3B, ENSG00000186184, ZNF780A, ZCCHC8, LCIIAR, ENSG00000215838, SYTL2, PPDPFL, ZNF674, ENSG00000279809, ACOT4, TMEM105, NOM1, SLX4IP, COL4A6, ENSG00000250771, ENSG00000225640, ENSG00000238021, ENSG00000249679, ARID4A, SDHAF4,
BMP2K, ENSG00000253227, ZNF433-AS1, LOC124902178, NR3C1, CRX, AZGP1P2, CNPY1, AHI1-DT, PRSS54, ENSG00000260450, AL118558.3, UTP25, UTP23, ENSG00000254915, AC009654.1, SFXN5, EID3, KIAA0319L, NFIB, LINC01776, RNU6-1160P, PANX1, OTOF, LPIN3,
KHK, PAWRP1, ENSG00000250622, TRIQK, ANKS1B, FAHD1, LOC124900182, ISL1, TOMM20, AC010834.1, MMUT, GJA1, PLEKHA3, MYO15A, F3, NIPSNAP1, AC124067.4, AP001432.1, SH2B2, PPIP5K2, SLFN12L, OLFML3, NECAP2, FUOM, RAMP1,
CES3, LOC112268411, SLC60A2, VWA5B1, TMEM72, MT2A, ENSG00000225216, LOC112268270, ZNF687, AC112236.2, METTL2B, ENSG00000273541, PTPMT1, KIAA0513, GSE1-AS1, LOC100287290, CDKN2AIP, TRAJ32, VWDE, COA3, AMPH, RPL5P6, RN7SL473P, DNAAF3, PSMB4,
ZNF730, AC068944.1, FHL2, RCAN3, CCDC110, MFGE8, MSL3P1, ARAP2, ENSG00000279257, LINC01069, INSIG1-DT, AC003685.1, TRAJ29, IQSEC1, ENSG00000259984, ENSG00000261559, ENSG00000223725, PDE6B, LOC102723536, AC147067.1, RPS16, SCD5, OPTN, RPLP0P3, NEPRO-AS1,
ZKSCAN8, NUDT13, AP001628.1, PTOV1, ALDH1A1, TGM2, SOX12, IMMT, RNU6-925P, PALM2AKAP2, UBOX5, RABGAP1, CLDN3, ENSG00000277599, EFEMP2, ZCCHC4, PPP1R16A, ZDHHC8, TFAP4, MLYCD, CTNNBL1, GOLGA3, KIF3C, AC244453.2, ENSG00000226756,
KCTD19, RGSL1, ENSG00000249819, CHCHD10, AC079336.1, LOC105370670, APOO, TRAF4, IARS2, PLXDC2, TAF2, FCHO2, RCBTB2, SACK1A-AS1, MIR4729, AL157888.1, LOC124900577, SND1, CDKN2C, ACLY, CFAP96, ZDHHC22, XNDC1N, ENSG00000251118, TNRC6A,
WDFY1, CSPG4, SFRP2, ENSG00000231707, ENOPH1, H3C4, CNDP2, WDR25, IGFL4, CELF2, LGR4, FAAP20, PLK3, ENSG00000230434, HMGB2, GSEC, INO80E, LAMA4, SQLE, ENSG00000234279, C5orf22, PPP1R42, LOC105371430, AC013403.2, DNAH14,
LINC01152, ROM1, SMARCD1, TRIM37, SETD5, PDGFB, RASSF2, MAB21L4, YBX2, AL358781.1, CACNA1H, AL590822.1, LNPK, ENSG00000267598, MED31, SMURF2, CD164, PIERCE2, VCP, PAN3, AC108868.2, CLSTN2-AS1, ADARB1, ENSG00000229385, TRIM69,
GNB2, ENSG00000203546, CSPP1, MIR645, HELLS, CCL27, ICMT, ALDH1A3-AS1, C12orf42, OXSM, UGT8, LOC107986822, SIN3B, WFIKKN1, TMEM268, AC005746.3, OTUB1, RAB3IL1, STX4, ENSG00000186448, ENSG00000250654, REL, ENSG00000267530, ENSG00000270090, ENSG00000278905,
FOXG1, LINC01964, MIR548F1, RELCH, ENSG00000277563, RNF115, U2AF2, ARHGEF11, MACC1-AS1, ENSG00000233038, RNU4-91P, PWWP2B, EML6, AC087439.2, SSBP2, CDK2AP1, MEIS1-AS2, ADGRG2, SERPINE1, NTMT1, ENSG00000279376, MYO9A, ENSG00000230084, MBOAT1, MIR298,
ROCK2, DAG1, PAFAH1B2, CCDC90B, PALMD, LNCMB1, PLCB3, RASA2, NARF-AS2, ANKRD24, KREMEN1, PLCZ1, MMP2, CDNF, SALL3, ENSG00000234784, PKIG, HTATIP2, NAA35, YWHAE, AP005482.2, PAK4, LINC02509, FZD3, ATP2A2,
ZFP28-DT, NME6, CTNS, ENSG00000259755, FSTL4, MAT2A, FCHO1, AC090607.5, SNORD60, AC087521.3, HPCAL4, AC021979.2, CHST10, TYMS, RBFOX2, LINC02582, GGT1, KCTD16, SPHKAP, LINC01210, H4C13, HFE, ATP5F1A, VPS39, TFDP2,
PHF6, ENSG00000179038, PLPP4, LEMD1-DT, TMTC1, AC040170.1, CHL1, ZNF622, EMX2OS, ECE1-AS1, ARHGAP35, C1orf232, PMF1, CYP26A1, AC007950.2, BCAS4, SRCIN1, NIPAL2, LOC101928014, PPP2R3C, AC100835.1, RABGEF1, H2AC13, AC130710.1, AC092279.1,
AC012456.1, RPL36, RNA5SP374, SAE1, RNU6-317P, GIN1, ENSG00000237864, CNBD2, PPM1A, RSL1D1, EWSR1, ENSG00000234175, GSTO2, LSM8, ENSG00000237923, LOC124903852, ZDHHC6, VEZF1, PCID2, TBC1D10B, ZNF700, SLC35B3, SNHG15, MIR3913-1, DCAF8-DT,
MIR128-1, AC115618.1, ENSG00000227634, AC073263.2, IRF2BPL, SNORD114-21, DMGDH, POU2F3, SRCAP, RNF8, MAPK8IP3-AS1, CTNNBIP1, ADARB2-AS1, EPN2, ENSG00000224441, ENSG00000255864, NID1, AC106864.1, ENSG00000279271, VWA1, ADNP-AS1, TBC1D5, API5, ZBTB25, CRYBG2,
MFAP2, PDE11A, PTPRU, ESRRB, EIF4EBP3, UNC45A, MED15P9, PYCARD-AS1, PART1, NIM1K, B3GALT5-AS1, ANKRD11, ENSG00000240875, CDC37L1-DT, ENSG00000258186, CYBC1, SYT5, RPSA, CAPG, RNU6-993P, ADPGK, PXMP2, LINC00347, PSORS1C1, CENPO,
LOC105374308, ZNF280B, ENSG00000231991, ENSG00000280435, NPTX1, PHLDA2, LINC01781, ZNF407-AS1, HISLA, ENSG00000230438, PBX4, AL022323.3, ITGA6, ARHGAP10, ENSG00000263370, JMJD1C, ENSG00000229582, FKTN-AS1, NPY2R, LINC02608, PPP1R26, H4C1, KCNJ4, MLNR, LINC00310,
OGDH, ARL5AP3, UBE2E1, ENSG00000258082, APOE, HSPA8, ACAT1, SCFD1, NOVA1-DT, LGI3, SURF6, STMND1, PSMC4, ENSG00000242791, ENSG00000218586, ENSG00000254427, PYROXD1, NCOA5, CAMKMT, WDPCP, KLHL28, MSL1, MIR205HG, VTRNA1-2, WIF1,
SDCCAG8, MAPK9-DT, MIR4288, TAF1D, SAMD4A, LHCGR, AC008060.2, GPHN, USP10, ENSG00000261882, ENSG00000225209, GPRC5D-AS1, CASP7, EPS15-AS1, PCBP1-AS1, ZCWPW2, HADHB, CCNO-DT, DOK3, IQUB, ENSG00000260404, LINC01630, UBA1, MIR625, PSD4,
AL161734.1, TRAC, LOC124902062, TMEM170A, ANTXR2, MGAT5B, ARHGEF28, ENSG00000250906, FLNC-AS1, MAZ, ENSG00000229386, C3orf52, LOC100130268, MCF2L, DUX4L18, ORC3, AC068768.1, FAABTP, ENSG00000246250, NOL4L, FNDC5, MIR1538, PPOX, POLB, H2AC11,
MTND6P4, SLC2A8, LINC02930, PLSCR1, MTA2, ENSG00000258655, RFPL2, COIL, KARS1P2, MCM7, ANKS1A, KIF21A, ADCK1, AL451085.1, APOBEC3C, LINC03051, DKK2, RSPH4A, RPL31P27, CHRNA2, NUP62, RPL5P8, CNTN5, LHX1, USP7,
CDH24, ENSG00000263307, ETV4, CDC6, ZDHHC17, IL5RA, TMEM69, PAK3, ENSG00000278997, XPA, ENSG00000222438, AC008415.1, KLHL24, AP005264.1, TNFRSF10B, ENSG00000281880, MIF4GD, DDX19A, AC010768.4, MUC1, CGGBP1, MPP4, ENSG00000267517, ENSG00000233609, OCEL1,
PURPL, SLC4A1AP, ENSG00000234026, ENSG00000261606, GAS1RR, ENSG00000279469, UBXN1, UTS2, RRBP1, ENSG00000223586, DNAJC17, ENTPD8, CDC50A, LRRC78P, ENSG00000253660, EGF, NRK, ENSG00000279806, PIGBOS1, CD70, HNRNPC, CEBPD, AC091588.1, GIHCG, CMC2,
NBEAL1, DGKG, AL596244.1, CHTF8, AC009961.1, ZNF180, AC105105.1, MIR584, ENSG00000278045, THOC7, AC091962.1, CTDNEP1, FAM171A2, NDUFB2, SNU13, LINC02845, ENSG00000242759, ITGAE, CLIP3, ENSG00000280303, ENSG00000258790, TNS2-AS1, ENSG00000231210, PURB, ENSG00000120709,
AP003419.2, LINC02029, AC022146.2, AL591178.1, SAXO3, AL132711.1, TANC2, STAG1-DT, TTPA, FOCAD-AS1, ZNF233, CTBP1-AS, ENSG00000279409, SRRM1, LINC02408, VWA7, SPAM1, HS3ST3A1, WHR1, ENSG00000260170, NOTO, CCDC124, EPRS1, RAB33B, ARG2,
LMBRD2, YLPM1, LOC105372143, LIX1, PRORP, AC009055.2, RPS4XP8, CHD9, MYO18A, ROBO1, RANBP3, LURAP1L, FGL2, H2AZ2, TNFSF12-TNFSF13, RNY3, PPP1R14A, ARHGEF10L, KMT5AP2, AC104365.3, CEBPG, KIFC1, PFDN1, THSD4, AC108136.1,
SRSF1, ENSG00000137843, TP53TG1, CHMP3, AP001160.3, CEP192, ENSG00000233868, LOC101927259, ENSG00000164616, ENSG00000244065, AGK-DT, PPID, NDUFV2, TALDO1, AC115622.1, ZBTB7A, RARA, KIAA1755, XPO6, DNAH6, GPC1, APBB2, AC026803.2, GSDMD, HBS1L,
IKBKE, PRRT1, PLEKHB1, ENSG00000242162, PER1, CYP19A1, VPS33B, TGM5, AUNIP, GRAMD1A, RPL23AP8, ADD1, ENSG00000264066, SPOCK1, ENSG00000271361, ENTPD6, ENSG00000225880, SNRNP35, HYDIN, ARL14EP, SPEG, LOC100420247, SAT2, IPO9-AS1, EP300,
ENSG00000278050, ENSG00000250048, VRK2, GADD45A, AC243830.2, ILF3, TFPI2, LINC02614, LINC02798, ENSG00000238178, CBR3-AS1, SLC7A2, ENSG00000203709, RBBP8, ENSG00000259532, EPHA5-AS1, CSMD2-AS1, ENSG00000256879, ENSG00000228507, MAGEF1, KIAA1217, ENSG00000237945, AL031432.3, TIMM8A, AGBL1,
LINC01363, AC068205.1, DYRK3, ALKAL2, C1QL2, KLHL15, LOC105370802, EHBP1, OR51S1, EGFLAM, IRF8, HPD, ENSG00000257355, AC103681.2, LYPD1, DRC11, GCOM1, MIR548Q, ARPC3, ENSG00000200895, SPAG9, ENSG00000225742, MXRA8, GANC, LINC01013,
AC051619.8, LRRC73, LAMC2, AMN1-AS1, CTNNA1-AS1, TMEM18, RNF41, FERMT1, ZBED5-AS1, ATG2A, LOC105375971, AL359710.1, IKBKB-DT, AC102941.1, EHMT1, LOC101928796, C1GALT1P3, CHD6, FAM228B, LOC107985532, TMCO6, WDR11-DT, MCPH1, AP000424.2, ODAD4,
LAYN, ENSG00000278234, ENSG00000258507, GALNT7-DT, AP000915.2, ZBED5, AC006058.3, MTSS2, ENSG00000265342, FUT1, RO60, NECTIN4, PRMT9, STK10, USP47, SLC25A20, UBE2D3, B4GALT4, MYH7B, ARHGAP9, IMPDH1, LINC00636, ATCAY, ENSG00000232230, ENSG00000231726,
TTLL7, NIT2, AL008636.1, EIF3H, FAM222A, TEX14BP, ENSG00000224157, ENSG00000248231, AC008897.3, MLLT10, HEY2, MYL2, YJU2B, RPS6, AC137590.2, EXTL1, TRGV7, UNC93A, PBDC1, ALDH2, ENSG00000248861, LRIF1, NSL1, AC010997.5, ENSG00000233117,
AP001267.2, CDC42SE1, TLE3, RPL12P12, HSDL2, CGRRF1, NAT14, RPS19, DHRS4-AS1, SYT9-AS1, UPF2, KSR1, GCH1, TBL1XR1, RNF144B, ZNF574, ENSG00000227163, MYO19, RNU6-384P, TMEM106A, AC016877.3, PYCR1, ZNF792, BARX1, APPL2,
ENSG00000261067, TOB2, ZFYVE1, GALNT10, CCDC126, SNX18, VAT1, MTHFD2, TMEM87A, PRKCG, BNIP1, NTRK1, FMN2, MYO1D, TCAIM, HIGD2B, LINC02223, ENSG00000283479, AC099541.1, LIPE, AL356108.1, ARHGAP42, AP002478.2, ENSG00000258930, LOC107985101,
MORN3, LDB1, FCHSD1, TMEM71, ETV6, COL4A5, GLI1, ENSG00000267561, ZNF271P, AL513327.1, VWA8, ROR1, GRK3-AS1, ENSG00000249209, UBE2E2-DT, CROCCP2, G6PC3, PPHLN1, PFDN5, RLF, RRAGA, CTNND2, AL513164.1, AC008878.4, DHX8,
HNRNPH1, SMPD4, PDLIM1, USP46, CC2D1B, ENPP1, NDUFS4, RNU5A-1, SERPINI1, RPA3, ARHGAP29, S100A2, LEF1, TEX48, BEND5, MRPL48, ENSG00000228262, HMBOX1, PEX5L-AS2, MIR616, KCNS3, ASTN1, MAP2K5-DT, PIGX, C1orf198,
ENSG00000277922, ERVMER34-1, AC112907.3, ENSG00000248884, MARVELD3, ZNF335, ABAT, RRM2B, NPHP3, PPP2R2A, PYDC1, SACM1L, SUMO2, LINC00261, SMARCAD1, GALNS, NKAIN1, SLC41A2, ROBO4, NOC3L, AL354892.1, SEC14L2, HOXA4, ENSG00000229947, MIR3199-2,
LINC01460, AJ003147.2, ENSG00000240777, HDAC4-AS1, KHDC1, MIR4525, ENSG00000243491, PDIA6, C4orf54, IER5L, ENSG00000183308, LRRC9, RNU7-88P, ENSG00000204403, BTG4, IL18, LNCOG, GLUD1, GLIS1, LOC105379699, SSTR2, ENSG00000259296, ENSG00000266304, ENSG00000224318, RNF103-CHMP3,
ECPAS, AL139246.5, SLC36A1, RNVU1-27, ENSG00000255439, ITPKB-IT1, KLF11, LOC100128079, SLC13A5, ENSG00000273784, CPNE8, CPOX, CDS1, FANK1, TMEM130, ZBTB45, AL355297.2, EEF1A1P28, AC048387.1, SLC46A1, DDHD1-DT, CD101-AS1, LRRC77P, BRMS1L, LOC105375484,
EIF5A2, ENSG00000259066, CCL24, LINC02730, USP34-DT, SPON2, JADE2, AC018553.1, LOC124900259, RNF19A, SERPINH1, AL355596.1, LRRC43, ENSG00000271680, ATOX1, RIMS2, ARHGEF12, SGF29, ENSG00000125899, AP002856.2, PFDN4, AC004584.3, LINC02381, SNORD114-20, RAB34,
XDH, SMG1, TGFBR2, BCL3, ANAPC7, TZMP1, FKTN, GALNT16, OTUD7B, CCDC138, PACRGL, AC018904.2, AC018680.1, RGMB, ENSG00000171714, RPL9, SLC7A5P1, CUEDC1, ZBTB10, GALNTL6, LOC107986448, CYREN, CSTBP1, ENSG00000254483, SHLD2,
ENSG00000232022, A2M-AS1, ENSG00000241690, FAM181A, SNORA77B, F11, FOXL2NB, CREM, PLD3, L1CAM, STXBP5, ENSG00000272921, PSD, PPDPF, TOX-DT, AC022140.1, E4F1, RN7SL752P, FIG4, PBX2, HERC1, GPBP1L1, LIMK1, USP14, COL22A1,
TAOK1, NEDD1, ENSG00000228791, NOLC1, MIR367, PATL1, STAC, LOC105373346, AC100791.3, IPO8, ENSG00000232204, ZNF281, LINC02669, IQCK-AS1, MCOLN1, ARHGAP23, AC002128.2, BEND3, OR6M2P, SMARCA5, MRPL30, TRDD3, AL049569.1, AC010907.2, MIR1207,
AC005180.1, FAM181B, ENSG00000251437, HACE1, PLXNA4, ADH5, LUC7L2, DACH2, PRDM15, ZNF185, LOC124902045, MTCO3P12, ENSG00000258380, IGFBP4, AC087430.1, LPCAT3, TTC4, TRDMT1, MIR4696, HERC3, ID2, UBXN4, ACACB, PIP5K1C, LOC105372703,
FRG1, ARPC1A, GPI, FKBP15, ENSG00000227775, MCM4, SLC11A2, SIPA1L1-AS1, ENSG00000274693, LERFS, KDM3B, GATA6-AS1, PPT2, AL583859.1, NRG4, AC113398.2, AL590483.2, RING1, LINC00460, KIAA1671, POLE2, WDR26, WIPF2, ZC3H10, ENDOU,
EFR3B, GABRB1, HORMAD2-AS1, NUP205, ENSG00000234688, RYR3-DT, BUB3, ACVR2B-AS1, TRAPPC8, CDH6, ENY2, GPRASP1, ENSG00000273084, MOV10, CMC1, APOLTP, INSM2, TAPBPL, ENSG00000204422, RNF152, RNY1P9, VAC14, CT75, ENSG00000279601, TXK,
RFC2, ESCO2, ARSI, ENSG00000241907, LMNTD1, CPAP, SGMS1, MIR4293, CDCA3, JTB-DT, FAM149B1, AP1S1, LRRC4, DDX39A, ENSG00000230955, PAIP2, PRDM6-AS1, AC009097.4, HCRT, PRDX1, GTF2I, PPP1R3C, FAM169BP, RENBP, NDUFA6-DT,
CALHM2, MIER1, ENSG00000279796, SNORD114-5, DDIT4, CAPN2, HSPB1, CSTF3, UBE2R2, TTC9C, ENSG00000266537, SKIC8, CALR, MAPRE2, MASCRNA, ENSG00000214031, RNU6-698P, SIGLEC15, CRY1, NT5DC2, ATP6V1C1, MASP1, PPIE, KANK2, AC005324.5,
RAB35, AL512598.1, RNASET2, RNA5SP97, AC025048.1, PIWIL2, AP003419.3, PPP5D1P, STK35, LINC01228, TPI1, AL163953.1, IRF1, ZBED4, MBP, ENSG00000259738, MRPL34, SLC18B1, SSH3, RNA5SP490, CCM2, LRRC2-AS1, WDFY2, ENSG00000243300, AL163974.1,
ENSG00000237396, UCP2, MED16, UBAP1, NDUFA2, SLC26A11, AC010761.5, ENSG00000267165, LINC02644, LINC03236, ENSG00000267140, CHPF, CYTH2, ENSG00000151067, PI4KB, ENSG00000258740, CA3, LOC105376314, H2BC18, NCAM1-AS2, WWTR1, SLC8B1, DSP, DGAT2-DT, ENSG00000255400,
AC069148.1, EEF1AKMT3, AC105031.2, TJAP1, IL19, ENSG00000277986, METTL24, ENSG00000205682, PKP2, AC012368.1, SMC5, LINC02285, LINC02482, SPEM1, CCDC140, ENSG00000257767, ARHGEF7, TSEN15, NEK7, LINC02593, RETREG3, ACOT7, PPM1B, RNF121, ADO,
ZNF516-DT, APOBEC3D, YWHAQ, MAP2K4P1, LINC01508, CAD, ETV3L, ENSG00000272298, AC116348.3, COCH, ENSG00000257720, PATZ1, ENSG00000234261, COL16A1, CKLF-CMTM1, ZNF205, AC020765.2, RNU6-667P, AC097716.1, EIF4H, CPSF6, CEMP1, LINC00393, STAG3L1, AC005041.3,
AC124301.1, ENSG00000260469, ANKRD28, TSHZ3, ICAM1, ROGDI, RNF5, RNU7-50P, CFAP95-DT, AL645939.4, CAPN13, DENND5B, SNRPE, EYA1, ENSG00000149557, ENSG00000233483, ENSG00000273341, LINC00939, ADD3-AS1, NDUFAF4, GAB1, DNAH11, DLAT, PPP1R26-AS1, RTEL1,
PDXK, ZBTB42, NANOS3, ENSG00000223813, ENSG00000243620, ENSG00000256717, ANGEL1, MCM8, TNFRSF1A, PSD3, CFAP20, FKBP9P1, ENSG00000242242, KLC1, NR2F1-AS1, CDK6, TPD52, HSH2D, RGS8, C11orf96, NAGK, DPP8, ZNF101, PTP4A1, RPS4XP11,
THTPA, SPIN2A, PCYT1B, HSPA4, TSPAN6, LPAR2, AC074031.1, GOLGB1, NUDT11, DPYSL2, EMSY, SUGP2, ZNF580, KLHL12, ELOBP4, ENSG00000272663, CXXC5, ENSG00000257228, ENSG00000279538, PPP2R5CP, ADAM17, ARHGEF40, PRKD2, ENSG00000112541, HVCN1,
GINS4, HIRA, AC106870.1, SPDYC, ENSG00000259702, SNORC, ENSG00000283625, PRKG1-AS1, DOCK8, LOC100420658, TUBA4B, AL357172.1, SLCO1A2, RNPEP, LINC02192, TNS1, CAB39, PPARGC1B, C5orf47, LOC101928450, TTL, PPP4R3A, CDH23, ENSG00000278181, AC023403.1,
SNRPD1, MDFI, LRRC8E, MAGI2, ERC1, CYP20A1, SPEF2, MVK, ZNF786, AC138207.4, FAM215A, ENSG00000218048, RNU6-316P, ARHGAP24, ZNF564, MRPL45, COX7C, GOLT1A, TTC9, SNRPA, GALNT17, GPD2, DAZAP1, AC005786.2, PIWIL4-AS1,
AGBL1-AS1, C22orf46P, NOP10, ACAP1, HPS6, BAZ1A-AS1, INPP1, AC008539.1, MT-TF, VPS13B-DT, TAOK2, CILK1, KRABD5, ENSG00000206145, UBE4A, GOLGA1, DCC, ZNF768, DPYSL4, R3HDML, RSPO3, MRPL42, INTS12, CLP1, TRAV18,
SEMA3E, CHD7, EEF1A1, GAS7, GNPDA2, GCNT1, SIX6, KLHDC7A, AP000769.2, ZDHHC12, WWC3, C8orf34-AS1, DKKL1, LINC00917, TEX26-AS2, ZSCAN16, CTTN, Z97205.2, RNA5SP283, STX16-NPEPL1, LYRM1, SYNE1, TMEM109-DT, MEGF9, TMEM230,
ENSG00000266373, CLDN19, CSF3, ENSG00000260352, SMARCD2, ACSM3, PRTG, HIBADH, AC114489.1, IL17C, ENSG00000257658, FLI1, UNC5C, BEAN1, AC091173.1, CAPZA2, ENSG00000266904, TMEM120A, MKS1, MIR6508, AC010980.1, AC096745.2, POM121C, ENSG00000278020, ENSG00000254842,
ITGAM, TRPC6, PBRM1, LOC124903523, UFC1, ENSG00000229276, RN7SL3, TRGV9, LRIG3-DT, UBR3, ENSG00000214301, LOC101927608, CRYBA1, ENSG00000260714, CSTPP1, N4BP3, ABCA3, CCDC88B, CRYGC, MACIR, AKAP8, HMMR, GATA2, CHP1, ENSG00000256276,
ENSG00000250344, ENSG00000269547, BIN2, MERTK, RNF13, ENSG00000267506, TTC23L, KIAA1328, KRT80, TMEM216, NSG1, CFL1, ENSG00000228236, LOC100418723, BLACE, COL6A3, AC128707.1, USP15, GIGYF2, FYRD1, POC1A, LINC01499, TNFRSF11A, ABHD12, AC044798.2,
PGGT1B, ENSG00000258776, ADISSP, DYNLL2-DT, AC024028.1, ECI2, HSD11B1-AS1, LBX1-AS1, KDM1B, PAF1, E2F5, LUC7L3, AC106820.4, SLIT2, LRTM1, CYTL1, NUP155, SUCLA2-AS1, ENSG00000261071, KDM5C, STOX2, AC004839.2, ENSG00000230124, SLF2, TBC1D30,
ENSG00000254027, TLR4, OTUD4, RPTOR, LGI4, LINC02863, HSPA2, BMS1P4, ENSG00000235501, RAPH1, SVEP1, ENSG00000283189, SLC6A1, ENSG00000278324, SYT13, GTF2A1, AC012557.1, RNU6-171P, SYVN1, ENSG00000273015, ENSG00000236643, C3AR1, AC022613.2, MYADM, AC109462.1,
GPR83, TRAPPC3, TBX21, APTR, ZNF821, ANPEP, RNU6-844P, ECI2-DT, OSER1-DT, ENSG00000232912, GLE1, GRHL3, IGSF11, ENSG00000230630, PPP2R5B, EPB41L1, NFIB-AS1, RARS2, MAN2A1, ENSG00000272259, ZDHHC21, TDG, LINC01224, LOC122455340, TUNAR,
ENSG00000239523, VPS9D1, COXFA4, ENSG00000270433, PIAS1, ZNF589, COA1, FBXL9P, C2orf76, TOB1, AC003102.1, TLX1, NCKAP1L, TSPAN3, DLL4, CFAP70, AL137078.2, ELOVL1, FXYD6, RGS7, SEMA3B, TMT1A, PIP4P2, LOC284788, GATAD2B,
GTF2IP12, DGKA, BFSP1, CREBZF, EPB41L2, GASK1B, GPATCH3, SMAD7, ENSG00000279073, CARD11, F7, MRPS5, MARCHF4, NDUFB5, IGLV3-21, TRPM8, CHRNB4, AL645608.1, ADAMTS1, DMBX1, SCARB2, ENSG00000249333, MIR3663HG, ENSG00000228958, L3HYPDH,
SEPTIN2, ENSG00000226445, KAT6B, FRK, AC084706.1, RASA4, AC007333.2, ENSG00000274500, MRPL19, RNU7-1, CEACAM16-AS1, H3P43, DDX11-AS1, AC026347.1, ENSG00000253528, LRIG2, GSTK1, SNRPN, EIF3J, RBM4, ZNF232-AS1, SLC30A6-DT, CHKB, TMEM150C, UBOX5-AS1,
ZNF33A, TCEAL1, CCDC62, RPLP2P4, TSEN34, AL157904.1, OPA1, ACTMAP, CNIH3-AS2, HEG1, SLC12A1, LINC00943, TRBV20-1, ENSG00000278802, DAD1, AC016383.1, INIP, RPAP3, ZNF256, C4orf33, AC022509.3, ST6GAL2, SEC62, HCG25, CCDC175,
SLC35E1, SEC23A, SP8, ARID5B, COBLL1, MAPKAPK5-AS1, RFTN2, BOK, GAPDH, SORCS2, ENSG00000248461, LOC105370777, IDUA, P2RY6, SNORD63, FTCDNL1, LENG8-AS1, TMA7, WDR27, SCARA3, MIR4470, COL15A1, RBM4B, FAM86FP, LSM14B
